Organism: Escherichia coli K-12
Source: Gene Ontology annotations
Aspect: biological process
Evidence codes: IDA direct assay; IMP mutant phenotype; NAS non-traceable author statement

Genes annotated directly (4):
- H-NS: involved in, IDA PMID:21903814
- hupA (DNA-binding protein HU-alpha): involved in, NAS PMID:31830036
- hupB (DNA-binding protein HU-beta): involved in, NAS PMID:12875839; NAS PMID:31830036
- symE (nucleoid-associated protein SymE): involved in, IMP PMID:34964191

Complexes and other annotated entities (5):
- H-NS complex, dimeric: involved in, IDA PMID:21903814
- H-NS complex, tetrameric: involved in, IDA PMID:21903814
- HU complex variant 2: involved in, NAS PMID:12875839
- HU complex, variant hupA: involved in, NAS PMID:31830036
- HU complex, variant hupAB: involved in, NAS PMID:31830036

GO term: bacterial nucleoid DNA packaging
A process in which chromosomal DNA and associated proteins organize into a compact, orderly bacterial nucleoid. Often resulting in DNA supercoiling.
Identifier: GO:0036386
Parent terms: is a chromosome organization
